# retinitis pigmentosa 108

Organism: Xenopus tropicalis
Source: Alliance of Genome Resources disease annotations
Evidence codes: IEA electronic annotation

A retinitis pigmentosa that is characterized by onset of symptoms later in life (fourth to fifth decades) and that has material basis in homozygous or compound heterozygous mutation in the SAXO6 gene on chromosome 12q15. Most affected individuals experience photophobia and reduced visual acuity, and funduscopy shows the typical changes of RP, with optic disc pallor, retinal vessel attenuation, and bone-spicule pigmentary changes in the midperiphery.

Associated genes (1):
- saxo6 (stabilizer of axonemal microtubules 6): implicated via orthology, IEA based on SAXO6 (Hsa)

Identifier: DOID:0051101
Synonyms: RP108
Parent terms: is a autosomal recessive disease; is a retinitis pigmentosa
